Organism: Rattus norvegicus
Source: Alliance of Genome Resources disease annotations
Evidence codes: IEA electronic annotation

Associated genes (3):
- Ctla4 (cytotoxic T-lymphocyte-associated protein 4): implicated via orthology, IEA based on CTLA4 (Hsa)
- Nefh (neurofilament heavy chain): implicated via orthology, IEA based on NEFH (Hsa)
- Myd88 (MYD88, innate immune signal transduction adaptor): implicated via orthology, IEA based on Myd88 (Mmu)

Further genes annotated to more specific terms (2):
- Il1a (interleukin 1 alpha)
- Il1rn (interleukin 1 receptor antagonist)

Disease: monoclonal gammopathy of uncertain significance
A blood protein disease that is characterized by the presence of an abnormal protein called monoclonal protein in the blood.
Identifier: DOID:7442
Synonyms: benign monoclonal gammopathies; benign monoclonal gammopathy; MGUS; monoclonal gammopathy of undetermined significance
Parent terms: is a plasma cell neoplasm; is a Paraproteinemias; is a Hypergammaglobulinemia
Child terms with annotated genes: Schnitzler syndrome (2)
